sepsis
Homo sapiens, Harmonizome dataset GAD Gene-Disease Associations

Systemic disease associated with the presence of pathogenic microorganisms or their toxins in the blood.. Systemic inflammatory response syndrome with a proven or suspected infectious etiology. When sepsis is associated with organ dysfunction distant from the site of infection, it is called severe sepsis. When sepsis is accompanied by HYPOTENSION despite adequate fluid infusion, it is called SEPTIC SHOCK.|The presence of pathogenic microorganisms in the blood stream causing a rapidly progressing systemic reaction that may lead to shock. Symptoms include fever, chills, tachycardia, and increased respiratory rate. It is a medical emergency that requires urgent medical attention.|Septicemia caused by pyogenic microorganisms (e.g., STAPHYLOCOCCUS; BACILLUS), resulting in the formation of secondary foci of SUPPURATION and multiple ABSCESSES.|A disease of infectious agent resulting from the presence of pathogenic microbial agents, including pathogenic viruses, pathogenic bacteria, fungi, protozoa, multicellular parasites, and aberrant proteins known as prions. These pathogens are able to cause disease in animals and/or plants. Infectious pathologies are usually qualified as contagious disease (also called communicable disease) due to their potentiality of transmission from one person or species to another.|Sepsis associated with organ dysfunction distant from the site of infection. (Experimental Factor Ontology, EFO_0001420)

Set type: disease
Association: gene-disease associations curated from genetic association studies
Measurement: genetic association by data aggregation from genome-wide association and other genetic association studies

Genes (27):
- BPI (bactericidal permeability increasing protein)
- CARD11 (caspase recruitment domain family member 11)
- CD14 (CD14 molecule)
- F13A1 (coagulation factor XIII A chain)
- F5 (coagulation factor V)
- FGB (fibrinogen beta chain)
- HSPA1A (heat shock protein family A (Hsp70) member 1A)
- HSPA1B (heat shock protein family A (Hsp70) member 1B)
- HSPA2 (heat shock protein family A (Hsp70) member 2)
- IFNG (interferon gamma)
- IL10 (interleukin 10)
- IL18 (interleukin 18)
- IL1A (interleukin 1 alpha)
- IL1B (interleukin 1 beta)
- IL1R1 (interleukin 1 receptor type 1)
- IL1RN (interleukin 1 receptor antagonist)
- IL6 (interleukin 6)
- LBP (lipopolysaccharide binding protein)
- LTA (lymphotoxin alpha)
- MBL2 (mannose binding lectin 2)
- MIF (macrophage migration inhibitory factor)
- NOD2 (nucleotide binding oligomerization domain containing 2)
- SERPINE1 (serpin family E member 1)
- STARD3NL (STARD3 N-terminal like)
- TLR1 (toll like receptor 1)
- TLR4 (toll like receptor 4)
- TNF (tumor necrosis factor)
